# cellular response to progesterone stimulus

Organism: Danio rerio
Source: Gene Ontology annotations
Aspect: biological process
Evidence codes: IMP mutant phenotype

Any process that results in a change in state or activity of a cell (in terms of movement, secretion, enzyme production, gene expression, etc.) as a result of a progesterone stimulus.

Genes annotated directly (1):
- hamp (hepcidin antimicrobial peptide): acts upstream of or within, IMP PMID:26657863

Identifier: GO:0071393
Parent terms: is a response to progesterone; is a cellular response to steroid hormone stimulus; is a cellular response to ketone
